Gene list: plasma membrane phospholipid scrambling
Species: Homo sapiens
Database: Harmonizome dataset GO Biological Process Annotations 2023
Description: The movement of a population of phospholipid molecules from one leaflet of the plasma membrane bilayer to the opposite leaflet, resulting in loss of lipid asymmetry and surface exposure of phosphatidylserine (PS) and phosphatidylethanolamine (PE). (Gene Ontology, GO_0017121)
Link: http://amigo.geneontology.org/amigo/term/GO_0017121
Set type: biological process
Association: gene-biological process associations from curated gene annotations
Measurement: association by literature curation

Genes (8):
PLSCR4, P2RX7, ANO7, PLSCR2, PLSCR5, PLSCR1, PLSCR3, ANO6
